Phenotype: increased urine creatinine level
Species: Mus musculus
Database: Mouse Genome Informatics, Mammalian Phenotype annotations of single-gene genotypes
Description: an increased amount of creatinine in the urine compared to the normal state
Identifier: MP:0011470
Parent terms: is a abnormal urine creatinine level

Genes whose perturbation gives this phenotype (8):
- Stub1 (STIP1 homology and U-Box containing protein 1): Stub1<tm1Cpat>/Stub1<tm1Cpat> PMID:29242247; Stub1<em1Schiz>/Stub1<em1Schiz> PMID:29242247
- Slc12a1 (solute carrier family 12, member 1): Slc12a1<urehr3>/Slc12a1<urehr3> PMID:20219826
- Slc5a2 (solute carrier family 5 (sodium/glucose cotransporter), member 2): Slc5a2<tm1Lex>/Slc5a2<tm1Lex> PMID:23149623
- Gpr4 (G protein-coupled receptor 4): Gpr4<tm1Mglg>/Gpr4<tm1Mglg> PMID:26068853
- Cybb (cytochrome b-245, beta polypeptide): Cybb<tm1Din>/Y PMID:14718366
- Slc16a10 (solute carrier family 16 (monocarboxylic acid transporters), member 10): Slc16a10<m1Ingm>/Slc16a10<m1Ingm> PMID:23045339
- Phex (phosphate regulating endopeptidase homolog, X-linked): Phex<Mhdabap024>/Y PMID:29735309
- Umod (uromodulin): Umod<tm1Xrw>/Umod<tm1Xrw> PMID:20591941
